GO0004090 carbonyl reductase nadph activity
Homo sapiens, miEAA, miRWalk GO mature

microRNAs (6):
hsa-miR-181d-5p hsa-miR-92a-3p hsa-miR-186-5p hsa-miR-124-3p hsa-miR-93-3p hsa-miR-484
